# neuron fate specification (GO:0048665)

Organism: Caenorhabditis elegans
Source: WormEnrichr library GO Biological Process AutoRIF Predicted zscore
Set type: genes predicted for the term from their co-expression with genes already linked to it

Genes (200):
aat-3, acy-1, aex-3, agr-1, ags-3, alr-1, arrd-4, asd-2, ast-1, B0198.3, bam-2, bbs-8, bbs-9, bug-1, C02B10.3, C05E11.3, C08F1.11, C11H1.7, C14A11.2, C16H3.3, C17G1.5, C17H11.6, C29H12.6, C35E7.4, C44H9.7,
C56G2.4, calf-1, cdh-9, ceh-20, ceh-22, ceh-27, ceh-31, ceh-34, ceh-45, ceh-48, ceh-6, cfz-2, che-12, che-2, cka-2, cmk-1, cpna-5, cutl-26, cwn-1, daf-10, daf-19, ddr-1, ddr-2, del-2, dep-1,
dgn-1, dma-1, dmd-4, dsh-1, dyf-1, efn-2, egl-30, egl-46, eri-12, exc-7, F07A5.4, F10E7.9, F11D5.1, F13E9.11, F14B4.1, F20C5.6, F25F8.1, F26F12.3, F28E10.1, F32D1.3, F33G12.6, F38B6.6, F47G4.4, F52G3.1, F53B3.5,
F54E4.3, F57A8.1, F59B2.8, faxc-1, flcn-1, fmi-1, fmil-1, gogo-1, gpr-158, H10D18.1, hlb-1, hpk-1, hst-3.2, ifa-3, ifta-2, igcm-4, inpp-1, jmjd-3.1, jnk-1, K09F5.6, kal-1, kvs-2, lad-2, ldb-1, let-526,
lgl-1, lim-4, lim-7, lin-11, lin-17, lin-59, lntl-1, lrch-1, lron-11, mab-20, mab-9, madd-2, madd-4, magi-1, magu-2, mapk-15, marc-4, max-1, mec-8, mig-10, miz-1, mks-3, mps-2, nab-1, ncam-1,
ncx-3, nep-16, nlr-1, nrx-1, nsy-4, osm-12, osm-5, pag-3, pha-4, plx-2, pmk-3, pros-1, ptp-1, ptp-3, ptrg-1, R03H10.2, rabr-1, rgs-1, rhgf-2, ric-19, rig-1, rig-5, rrc-1, rsf-1, sad-1,
sax-3, scpl-3, sdn-1, set-19, sfrp-1, slo-1, sol-1, spc-1, sup-12, sup-37, syd-1, syd-2, syd-9, syg-1, syg-2, T28D6.4, tbx-2, tlp-1, tsp-17, ttbk-7, ttx-1, ttyh-1, twf-2, unc-115, unc-14,
unc-24, unc-3, unc-30, unc-41, unc-5, unc-6, unc-73, unc-86, vab-3, W03G11.4, W04A8.4, Y102A11A.9, Y110A2AL.4, Y43F8C.3, Y64G10A.7, Y67D8C.9, Y73F8A.5, zag-1, zchc-1A, zfp-1, zig-10, zig-8, ZK265.7, ZK287.1, ZK512.1
